# PD119701

Organism: Homo sapiens
Source: Probes & Drugs

Targets (5):
- AMPC: biochemical pActivity 4.35
- GRM1 (glutamate metabotropic receptor 1): biochemical pActivity 8.5; cellular pActivity 8.3
- KDM4E (lysine demethylase 4E): biochemical pActivity 4.4
- LEF: biochemical pActivity 5.2
- GRM5 (glutamate metabotropic receptor 5): biochemical pActivity 6.3; cellular pActivity 6.05
